Organism: Homo sapiens
Source: Harmonizome dataset GO Biological Process Annotations 2023
Set type: biological process
Association: gene-biological process associations from curated gene annotations
Measurement: association by literature curation

Genes (40):
- AAAS (aladin WD repeat nucleoporin)
- AHCTF1 (AT-hook containing transcription factor 1)
- ANP32A (acidic nuclear phosphoprotein 32 family member A)
- ANP32CP (acidic nuclear phosphoprotein 32 family member C, pseudogene)
- CITED1 (Cbp/p300 interacting transactivator with ED-rich tail 1)
- GLE1 (GLE1 RNA export mediator)
- NDC1 (NDC1 transmembrane nucleoporin)
- NPM1 (nucleophosmin 1)
- NUP107 (nucleoporin 107)
- NUP133 (nucleoporin 133)
- NUP153 (nucleoporin 153)
- NUP155 (nucleoporin 155)
- NUP160 (nucleoporin 160)
- NUP188 (nucleoporin 188)
- NUP205 (nucleoporin 205)
- NUP210 (nucleoporin 210)
- NUP214 (nucleoporin 214)
- NUP35 (nucleoporin 35)
- NUP37 (nucleoporin 37)
- NUP42 (nucleoporin 42)
- NUP43 (nucleoporin 43)
- NUP50 (nucleoporin 50)
- NUP54 (nucleoporin 54)
- NUP58 (nucleoporin 58)
- NUP62 (nucleoporin 62)
- NUP85 (nucleoporin 85)
- NUP88 (nucleoporin 88)
- NUP93 (nucleoporin 93)
- NUP98 (nucleoporin 98 and 96 precursor)
- POM121 (POM121 transmembrane nucleoporin)
- RAE1 (ribonucleic acid export 1)
- RANBP2 (RAN binding protein 2)
- RANGAP1 (Ran GTPase activating protein 1)
- RBM15B (RNA binding motif protein 15B)
- RGS14 (regulator of G protein signaling 14)
- RSRC1 (arginine and serine rich coiled-coil 1)
- SEC13 (SEC13 homolog, nuclear pore and COPII component)
- SEH1L (SEH1 like nucleoporin)
- TPR (translocated promoter region, nuclear basket protein)
- XPO1 (exportin 1)

Gene set: nuclear transport
The directed movement of substances into, out of, or within the nucleus. (Gene Ontology, GO_0051169)
Link: http://amigo.geneontology.org/amigo/term/GO_0051169
